genitalia development (GO:0048806)
Caenorhabditis elegans, WormEnrichr library Coexpression Predicted GO Biological Process 2018

Set type: genes predicted for the term from their co-expression with genes already linked to it

Genes (200):
sax-3, ain-2, let-413, klp-20, mig-15, mbk-2, lrp-2, cfz-2, set-26, hlh-2, pha-4, arf-1, ubc-3, hrpa-1, C17H11.6, pqn-80, sea-2, lrk-1, alg-2, mab-20, rbr-2, unc-84, sdc-3, elks-1, let-19,
cdc-14, chd-3, elt-1, zfp-1, epc-1, toca-1, dys-1, sma-1, csk-1, hmg-1.2, cls-3, swan-1, fox-1, F33H2.3, mls-2, spc-1, lrch-1, cav-1, abl-1, spat-3, ddr-1, hbl-1, apa-2, pbrm-1, asd-1,
ceh-27, ldb-1, elof-1, ztf-11, nrde-3, mig-13, gei-4, cdl-1, egl-30, ags-3, swsn-1, mix-1, daf-3, pak-1, unc-62, bet-1, hsp-3, sex-1, sma-9, ajm-1, sor-1, dct-1, ceh-43, dgn-1, cnt-2,
pop-1, lin-15B, ceh-32, coh-1, let-526, sdn-1, tlp-1, rho-1, egl-27, cyd-1, syg-2, nhr-25, ain-1, ced-11, cdh-3, dpy-27, mec-8, hid-1, lsy-2, magi-1, git-1, dlg-1, epi-1, cdh-4, ksr-1,
tam-1, sec-16A.2, sox-2, lnp-1, hcp-6, vav-1, lgl-1, ten-1, sli-1, egl-46, ric-8, atg-2, eya-1, ogt-1, dpy-23, cdt-1, madd-2, casc-3, lam-2, lin-66, efn-4, hlb-1, ptp-3, crb-1, unc-44,
lin-59, epg-7, pmk-1, snx-27, ina-1, tsp-21, cdc-25.2, gex-2, mig-10, mig-2, ntl-2.1, zoo-1, unc-33, grdn-1, myrf-2, let-418, gsp-2, dsh-1, zag-1, pptr-1, sop-2, cbp-1, hmg-1.1, hmp-1, cst-1,
sam-10, kin-32, hst-3.2, lin-17, src-1, plr-1, exc-4, nono-1, ebax-1, lit-1, afd-1, shn-1, sup-26, ceh-20, dpy-22, lsy-12, plx-2, cht-1, top-1, unc-5, kal-1, sdc-1, unc-130, nsy-1, ptrn-1,
C56E6.2, jmjd-3.1, jac-1, syd-2, F14B4.1, his-72, daf-1, unc-73, gldi-4, sys-1, pix-1, mel-11, wnk-1, sup-37, unc-70, lam-1, hmr-1, pkn-1, tol-1, cam-1, hel-1, puf-9, vab-3, set-16, clec-78
